Organism: Mus musculus
Source: miEAA, miRWalk Organs mature

microRNAs (1):
mmu-miR-124-3p

microRNA set: Microtubules
